Organism: Drosophila melanogaster
Source: Alliance of Genome Resources curated wild-type expression

Genes expressed here (16):
- dlg1 (discs large 1): (third instar larval stage, immunohistochemistry) PMID:18501681
- Tab2 (TAK1-associated binding protein 2): (first instar larval stage, in situ reporter) PMID:11807033; (third instar larval stage, in situ reporter) PMID:15339649; 3 more
- rsh (radish): (adult stage, immunohistochemistry) PMID:17088531
- lilli (lilliputian): (adult stage, in situ reporter) PMID:10512977
- amn (amnesiac): (adult stage, in situ reporter) PMID:21530258
- nemy (no extended memory): (adult stage, in situ reporter) PMID:19064935
- ey (eyeless): (third instar larval stage, in situ reporter) PMID:15339649
- upd1 (unpaired 1): (adult stage, in situ reporter) PMID:21518857
- Fas2 (Fasciclin 2): (third instar larval stage, immunohistochemistry) PMID:15339649
- rut (rutabaga): (adult stage, immunohistochemistry) PMID:1382471
- ple (pale): (adult stage, in situ reporter) PMID:21206762
- prt (portabella): (third instar larval stage, immunohistochemistry) PMID:22017990; (adult stage, immunohistochemistry) PMID:22017990
- dnc (dunce): (adult stage, immunohistochemistry) PMID:1848082; (larval stage, in situ reporter) PMID:11807033
- Dscam1 (Down syndrome cell adhesion molecule 1): (third instar larval stage, immunohistochemistry) PMID:15339649
- VGlut (Vesicular glutamate transporter): (wandering third instar larval stage, immunohistochemistry) PMID:18302156
- sNPF (short neuropeptide F precursor): (larval stage, immunohistochemistry) PMID:18803813; (larval stage, in situ reporter) PMID:18803813

Further genes annotated to more specific terms (24):
14-3-3epsilon Atg1 ATPsynbeta Ca-alpha1T CG14207 CG4829 ChAT Delta Dop1R1 drk Fer1HCH Flo1 gish Inx6 Inx7 IP3K2 Nmdar1 Optix PAPLA1 ptc Rdl slo Tdc2 Unc-115a

Structure: mushroom body pedunculus
A bundle of neuron projections of Kenyon cells, dense with synapses, that extends from the calyx of the mushroom body to the base of the mushroom body lobe system (Ito et al., 1997).
Identifier: FBbt:00003687
Synonyms: PED; peduncle; peduncle of mushroom body; peduncule; peduncule of mushroom body; pedunculus
Parent terms: is a synaptic neuropil domain; is a mushroom body neuropil subdivision
Child terms with annotated genes: pedunculus of adult mushroom body (25); pedunculus of larval mushroom body (4)
